Organism: Macaca mulatta
Source: Gene Ontology annotations
Aspect: biological process
Evidence codes: IEA electronic annotation

Genes annotated directly (2):
- CD209 (CD209 molecule): involved in, IEA
- CD209L2 (C-type lectin CD209L2): involved in, IEA

Further genes annotated to more specific terms (1):
KPNA2

GO term: intracellular transport of virus
The directed movement of a virus, or part of a virus, within the host cell.
Identifier: GO:0075733
Synonyms: egress of virus within host cell; intracellular transport of viral material; movement of virus within host cell; viral genome transport in host cell
Parent terms: is a biological process involved in symbiotic interaction; is a transport of virus; part of viral life cycle
Child terms with annotated genes: viral penetration into host nucleus (1)
